# axon guidance

Organism: Bos taurus
Source: Gene Ontology annotations
Aspect: biological process
Evidence codes: IBA biological aspect of ancestor; IEA electronic annotation; ISS sequence or structural similarity

The chemotaxis process that directs the migration of an axon growth cone to a specific target site in response to a combination of attractive and repulsive cues.

Genes annotated directly (10):
- CDK5R1 (cyclin dependent kinase 5 regulatory subunit 1): involved in, ISS; IBA; IEA
- DRAXIN (dorsal inhibitory axon guidance protein): involved in, IEA; ISS; IBA
- NRP1 (neuropilin 1): involved in, IEA; IBA
- NRP2 (neuropilin 2): involved in, IEA; IBA
- POU4F2 (POU class 4 homeobox 2): involved in, ISS
- SEMA3C (semaphorin 3C): involved in, ISS; IBA; IEA
- SLIT1 (slit guidance ligand 1): involved in, IBA; IEA
- TUBB3 (tubulin beta 3 class III): involved in, IEA; ISS; IBA
- USP33 (ubiquitin specific peptidase 33): involved in, ISS
- WNT5A (Wnt family member 5A): involved in, ISS (occurs in dopaminergic neuron; occurs in midbrain); IEA

Genes annotated directly: involved in, IBA (55):
- LAMB3 (laminin subunit beta 3)
- CYFIP1 (cytoplasmic FMR1 interacting protein 1)
- IGSF9 (immunoglobulin superfamily member 9)
- LAMB1 (laminin subunit beta 1)
- UNC5D (unc-5 netrin receptor D)
- LAMC3 (laminin subunit gamma 3)
- EPHB3 (EPH receptor B3)
- EFNA3 (ephrin A3)
- EPHB1 (EPH receptor B1)
- RTN4RL1 (reticulon 4 receptor like 1)
- SEMA5B (semaphorin 5B)
- LAMB4
- PTPRJ (protein tyrosine phosphatase receptor type J)
- NPTN (neuroplastin)
- DCC (DCC netrin 1 receptor)
- EPHA7 (EPH receptor A7)
- SEMA3G (semaphorin 3G)
- EPHA3 (EPH receptor A3)
- NEO1 (neogenin 1)
- LAMC1 (laminin subunit gamma 1)
- TENM3 (teneurin transmembrane protein 3)
- NEXN (nexilin F-actin binding protein)
- SEMA4A (semaphorin 4A)
- EPHB2 (EPH receptor B2)
- FNDC1 (fibronectin type III domain containing 1)
- SEMA3E (semaphorin 3E)
- CNTN5 (contactin 5)
- EFNB2 (ephrin B2)
- ARHGEF25 (Rho guanine nucleotide exchange factor 25)
- SEMA5A (semaphorin 5A)
- MEGF9 (multiple EGF like domains 9)
- SEMA4B (semaphorin 4B)
- PALLD (palladin, cytoskeletal associated protein)
- CNTN4 (contactin 4)
- MYOT (myotilin)
- CNTN1 (contactin 1)
- RIC1 (RIC1 homolog, RAB6A GEF complex partner 1)
- SEMA6A (semaphorin 6A)
- LAMB2 (laminin, beta 2 (laminin S))
- CDK5R2 (cyclin dependent kinase 5 regulatory subunit 2)
- NCAM1 (neural cell adhesion molecule 1)
- PPP1R8 (protein phosphatase 1 regulatory subunit 8)
- DAG1 (dystroglycan 1)
- TENM1 (teneurin transmembrane protein 1)
- SEMA3B (semaphorin 3B)
- EPHB6 (EPH receptor B6)
- CNTN6 (contactin 6)
- EPHA4 (EPH receptor A4)
- EFNB3 (ephrin B3)
- EFNA1 (ephrin A1)
- SEMA4D (semaphorin 4D)
- SEMA6C (semaphorin 6C)
- LAMA1 (laminin subunit alpha 1)
- EPHA10 (EPH receptor A10)
- SEMA6D (semaphorin 6D)

Genes annotated directly: involved in, IEA (14):
ARHGAP35 CSF1R DSCAM EDN1 EDNRA EPHA8 FLRT3 GFRA3 L1CAM PTK7 PTPRO ROBO1 SEMA3A SEMA6B

Further genes annotated to more specific terms (19):
- ADAM17 (ADAM metallopeptidase domain 17)
- PLXNA4 (plexin A4)
- SLIT2 (slit guidance ligand 2)
- ROBO2 (roundabout guidance receptor 2)
- VANGL2 (VANGL planar cell polarity protein 2)
- CHN1 (chimerin 1)
- PLXNA3 (plexin A3)
- PTPRM (protein tyrosine phosphatase receptor type M)
- NFIB (nuclear factor I B)
- NELL2 (neural EGFL like 2)
- NTN1 (netrin 1)
- SMO (smoothened, frizzled class receptor)
- ARK2C (arkadia (RNF111) C-terminal like ring finger ubiquitin ligase 2C)
- NTN5 (netrin 5)
- GAP43 (growth associated protein 43)
- LHX9 (LIM homeobox 9)
- ALCAM (activated leukocyte cell adhesion molecule)
- ROBO3 (roundabout guidance receptor 3)
- RAC1 (Rac family small GTPase 1)

Identifier: GO:0007411
Synonyms: axon pathfinding
Parent terms: is a neuron projection guidance; part of axonogenesis
Child terms with annotated genes: motor neuron axon guidance (10); axon choice point recognition (4); retinal ganglion cell axon guidance (4); anterior/posterior axon guidance (1); dopaminergic neuron axon guidance (2); serotonergic neuron axon guidance (2); axon extension involved in axon guidance (3); chemoattraction of axon (1); chemorepulsion of axon (2); commissural neuron axon guidance (6); sensory neuron axon guidance (1); interneuron axon guidance (1); sympathetic neuron axon guidance (3)
